# r9 part of the lateral reticular nucleus

Organism: Mus musculus (genes given as human orthologs)
Source: Harmonizome dataset Allen Brain Atlas Adult Mouse Brain Tissue Gene Expression Profiles
Set type: tissue
Association: gene-tissue associations by differential expression of gene across tissues
Measurement: gene expression by in situ hybridization

High expression (1642):
ACRBP, SETBP1, FEZ2, PFDN2, SLC2A6, GAS1, AGPS, CDYL2, LRRIQ3, HERC6, PDRG1, MOS, GPR108, MAP7D1, GLYR1, C3, AANAT, VSNL1, HAPLN1, PAQR4, AKAP10, BBS7, SLC6A14, MOAP1, SOCS5,
SLC16A6, RNF34, OOSP2, ECSCR, GABARAP, AGAP1, GPR18, SMIM20, TRMT10A, DPYSL2, MRPL45, PRKAB1, KRT73, THOP1, GRIPAP1, KHK, MYH13, CMAS, PKD1L3, MAP1A, KLRG2, OSTF1, MRPS18B, SCFD1, HECTD1,
C21orf91, CAPRIN1, RP1, SIT1, HSD17B7, SCNM1, TDP2, ABCA7, DOCK8, C5orf47, MRPS18A, STPG3, RNF168, NYAP1, C5orf63, NFX1, SNAP91, XIAP, MYLK4, MIA2, CCDC185, PIGA, HECTD2, ARF4, SCN9A,
DNMT3A, LYNX1, SAR1B, SEPTIN14, MAPRE3, HARS1, PSMB9, PRSS41, DNAI7, LETM1, TAS2R1, CXCL16, BCL7B, CDCP2, TBC1D9B, TAS2R16, KCNA1, NDUFB10, TMPRSS5, CDS2, SLC38A12, CHST4, ZNF511, IL21R, RAD54B,
CDC50A, SCG3, FES, OPA1, CCDC22, TMEM231, ERBIN, UTF1, MTIF3, ABCF2, ACR, SPRYD3, RIOK3, LAMA1, SF3B4, TAP1, TNFRSF21, AEN, SCAND1, CSPG4, SEMA4A, GFI1B, ITGAX, KIF26B, ERBB2,
ARL5B, PELO, REEP6, ZIK1, ANKRD33, QRICH2, MPDU1, MS4A6A, ZMAT1, PIGX, DYNLT1, SLC25A12, EHMT2, AAAS, PSIP1, ZNF446, USP14, METTL14, NEU2, SLC10A5, TRIM37, PGAP3, EVA1A, CALML5, MEN1,
EIF4B, TXLNG, E4F1, RAB32, CFAP298, POLE3, NAA15, USP15, ZNF24, BCL2L12, ZNF559-ZNF177, FBRS, PPIA, S100A5, AGFG2, ANO9, GPR157, OAZ1, SLC2A8, ZNF2, MARF1, ZSWIM9, SARS1, SNORC, TPGS1,
SLC4A9, PDZK1IP1, STAMBPL1, PINX1, UBXN11, TTC9, PRKAR1A, WNT10B, RARRES1, COXFA4, EXOSC1, NRF1, TTC1, MMP15, ASAP2, TRIM35, SLC22A15, ADAMTS3, ALG5, BCL9L, LAMP1, LRP3, PRRG2, TMEM140, ULK1,
REN, DKK4, TBC1D2, MGAT5, CCNA1, LARP6, PAK2, CPNE1, PAQR3, YWHAH, THADA, MYORG, VTA1, IRF9, SH3BP5L, TMEM258, TAS1R3, KCTD19, DNAAF5, IL31RA, CREB3L3, NIT1, RGS6, FASN, RWDD4,
PPP2CB, ZNF707, SLC11A2, GMFB, TMCC2, KLC2, SI, KPNA7, CHRNA10, C16orf54, VEPH1, CARMIL2, TFE3, TMEM267, CISD1, GIT1, BECN1, MRAP2, ZNF260, MFSD6, SIAH3, NOL7, SNAPIN, TSC22D1, GFAP,
ARL6IP6, WDR31, DHRS1, SLC9A8, VPS4A, ST3GAL6, ARHGDIG, TVP23A, RIC8A, PFN3, PPP1CB, DTX3L, KLHDC2, DDIT4, IMMP2L, GDI2, SPACA4, KLHL24, GDAP2, UFSP2, FARSA, GBF1, METTL24, BSCL2, TIPRL,
CCDC32, ZZZ3, CYP2R1, TIGD4, CPLANE2, SIPA1L2, ADRM1, PGAP4, SLC12A3, IDNK, LHX4, DOK4, REEP1, GPAT4, PNPO, DTX3, SNRPB2, MCM5, MOB3C, SLC9A6, SART3, RDH16, LRRN4, HOXC10, PDZD7,
CDC20, TARS1, RPS18, RGS19, SIAH2, TLK2, NDUFV3, ZNF146, TLR5, TSC22D4, SLC15A5, SCAP, KRT28, NUAK1, E2F6, UNC5B, COMMD8, NPLOC4, CLU, CYTH1, ACTG2, CASKIN2, VCP, KNOP1, HPS3,
MAGEA11, MYBL2, MRPS11, C2CD4A, CANT1, MORF4L1, B4GALT5, DYNLT2B, PSMD11, RAB11FIP5, PCDHA12, DUS1L, GPN3, GRM8, SHH, PAQR7, PFKM, CNTNAP4, TMEM273, EPS8L3, MAP4K4, SLC5A1, ZDHHC6, FAM163A, STXBP1,
AMFR, RNF213, DAP3, TCIM, SCOC, ZP2, KLHL27, AIRE, AXIN1, CFAP221, ITGB1BP2, PI4KA, RPF1, ACAD9, TMEM117, SNF8, S100A4, TMEM9B, SLC7A6, FARS2, DHRS7, CAPN1, CGA, CD22, URB2,
UBE2Q2, ZMPSTE24, LIPE, STN1, GPHA2, COX10, DTNBP1, SNX17, AFF3, DPT, S100A8, LMO2, SYK, ISG15, RRP12, SSTR3, UPF3A, PARP16, SCAMP2, SLU7, CCT8L2, BRAT1, GP9, SECISBP2, CPNE8,
SASS6, TAF1B, OCIAD1, TIGAR, SLC44A3, NLRC3, MMP19, NRG4, SGCG, TMC3, G0S2, KRT4, RARS1, CYP2U1, STAP1, SLC35A5, NSG1, DBP, FBXO46, TMCO5A, TEX264, MRPS2, ZNF598, CMTM3, GSC,
DEPTOR, COMMD9, MYO1G, PPP2R5B, RGSL1, HTRA3, KCNA7, MFSD8, TRAPPC4, KEL, STMN3, IL12RB1, UBTD1, UBD, SRMS, ST3GAL3, JUN, APBB1, ARF5, DHDDS, POC1B, ZYX, TLR2, ADAMTS17, GSDMD,
HADHA, TRAPPC2L, APOA4, CCT3, FZD1, SGF29, SH3BGRL, ATP23, AMN, TRIM2, PLK4, ATXN7L3, RGL2, TESK1, CCR6, PGP, DIABLO, MLXIPL, NR1H3, FAM120B, NRCAM, CYP1B1, HJV, C4orf51, MAT1A,
HDLBP, CARHSP1, RHOF, OR13G1, MYB, ATP9A, UAP1, SNX20, SBNO1, UGP2, ANXA5, ARHGAP22, FCAMR, DDX10, CCNE2, ALS2CL, RUBCNL, TRIM16, HMGA1, NFXL1, PAPLN, SMYD4, PPARG, DCK, PRSS56,
DNAJB4, MMEL1, TOP2A, ZW10, SLC35F6, LRG1, LRRC71, APOBEC4, COPG2, VAMP5, CTR9, AFP, LOC101928220, RND2, POLD1, CCDC81, NIPSNAP2, DDI2, MCC, OAS1, SURF1, EHMT1, MAP6, RPL6, GBA1,
CBX2, TEX46, SMURF1, JAM2, HEPACAM2, SLC6A15, COPS9, SELENOO, TBC1D23, SRM, FNDC11, SLC25A22, CD302, IL7, NBEAL2, NFE2L2, TNNI3, RBM38, CBX8, RPAP1, LUM, TEK, VWF, THEM5, PRKCZ,
GRIN3B, SEC31A, FAM169A, APLNR, SCN4A, KMT2C, PHF7, CTDNEP1, CUEDC2, ETHE1, ACTRT3, ADRA2C, ZNF519, C16orf86, DLX2, FAM168B, ARHGEF2, GPR183, NDST4, RSAD1, IL17F, ZBTB21, MED18, FASTK, FAM90A1,
UTP6, STK31, HOXD13, TMEM80, ODF2L, IQSEC1, AIG1, UGT8, TIRAP, CYBC1, THRSP, OR11A1, MIDEAS, MRPS12, LY75, ARHGEF1, ATP6V1E1, MRPL11, GPR22, CFAP52, WFDC8, SLC19A2, PIK3CG, TPP1, MAPT,
INIP, WDR5B, KGD4, SHQ1, VARS1, SLC22A8, CDC42BPB, GLT1D1, KIFC1, MVB12A, ZNF770, CPTP, PIK3R3, HOXC4, ZNF691, PIGK, SGCA, OR52J3, CENPC, CFAP299, CYP2E1, TMED6, AASS, NOL3, ABTB2,
TLR8, DNAJB8, AP2S1, TXNRD3, SLC4A2, BMP6, ABCD4, AIF1L, BICDL1, IKBKB, PTRH1, TRIM28, RAPGEF1, RIN2, ARL14EP, SCRN3, NOP9, ASPG, C1QTNF12, CER1, SFR1, GADD45GIP1, CADPS, NUDT21, SMCR8,
ZCCHC2, ABT1, IL17RB, XXYLT1, PTGES, MPHOSPH8, CDK16, DRC3, UROS, CLN8, GLUD1, PRNP, PRAF2, NR1D1, TAT, YTHDF1, PLAAT3, PPP2R1A, ETNK1, OMG, COL27A1, SYT15, KDM2B, MMP23B, MIMS1,
CLTB, ELOF1, TMEM230, MRE11, PIP4P1, GRAMD2A, NUFIP1, INTS9, ARL14, C18ORF21, MRPL33, MGST3, CCDC68, MEFV, MYC, B4GALT6, RERE, CRAT, ATP5PF, FRMD5, NUDCD2, PSTPIP1, STK11, CHP1, ZNF275,
ANKRD13D, CD99L2, TNNI1, GFI1, ANXA4, DEGS2, ABCC6, BFSP1, TBC1D21, HNF4A, LILRB3, MTMR3, GHITM, NCOA2, PHOSPHO1, FANCE, TEX26, AARS1, ZAR1, UFC1, TMCC3, CAMKMT, RNF181, SYT4, TFAP2A,
CXCL3, EFHD2, EEA1, GGT1, ARFGEF1, AHNAK2, MSANTD3, ITPR2, APP, GJD2, ANGPT2, TNFRSF11B, MGARP, SUDS3, ZBTB24, GRPR, CSTF1, HOXA9, LSP1, CBX3, NFKBIE, KDM5D, CYB5R1, ATOSB, HEMK2,
TLCD3B, GPX7, C9orf72, ELOVL2, SFN, STK35, SSTR5, PRLHR, RPS8, ZBTB40, SLC12A8, TRAP1, RHOA, RPL13A, SIN3A, CHRM2, EMILIN2, ASPDH, BCL6B, TERB2, PURG, SLC25A11, GALNT11, BOLA3, ZFAND2A,
CENPK, SLK, EPGN, DMXL2, PNPT1, ENOX2, SF3B2, TMEM37, HAO1, TMEM43, GBE1, COX16, CPVL, GLRX3, COQ5, TTLL12, THAP1, FKBP3, C8orf33, FOXL1, MRPL44, ERAS, HLCS, NXNL2, TMED5,
ABCA3, PCYOX1, ZFAND2B, FOXI1, DHRS3, OAS3, EFCAB7, SLC18A1, KCNA10, ZNF8, ADAMTS2, SNURF, CLUH, PAK4, SLC46A1, B4GALNT2, NCAPD2, PTBP3, FCHO2, CRYGS, MEAF6, GPATCH2, TFDP2, GINS4, CNTN2,
MANBAL, ETV6, FBXW2, EXO5, CDX2, RTKN2, CRYGB, STAC2, WNT2B, REC8, CNTNAP2, HS6ST1, VNN1, ZC3H11D, PARP10, COL14A1, SLC2A3, CTBS, TMIE, DLAT, CBLIF, ADAP1, ODAD3, MRPS35, POLM,
DNAJC6, KREMEN2, ADGRG3, ASB6, SLC24A1, UBASH3B, NUFIP2, SUGP2, ILRUN, TFB1M, PPP1R14D, MT-ND3, SPPL2C, MBP, C6orf136, TRAF7, LOC728763, XPR1, BRD8, PSMD13, SEC16B, RASSF2, STX6, SHOC1, DET1,
MYO18A, TBC1D31, WDR70, SNPH, LDLRAP1, LOC100505478, PANX2, ANGPTL6, MAGEB16, POLK, UTRN, COX11, HTR7, RPS19BP1, ZNF48, ST6GALNAC4, PDILT, APOBR, RASSF5, MTF1, TMC2, RASGEF1B, CSK, PCNP, ENO1,
PHKG1, CENPI, SYNRG, SLAMF7, PNCK, PTPN22, AGTR1, CGNL1, ADGRE1, ELMO1, ZBTB6, PDCD6IP, KIAA1614, OR4M1, FOXS1, ALKBH5, FREM2, MRPL39, SLC25A3, PICALM, ATG14, ADAMTS5, NXPH1, VANGL2, STOX1,
CREB3L1, GFY, RALBP1, PPARGC1B, ANKRD49, CIAPIN1, ICA1, DENR, EVPL, ZNF208, ZFP69, AMPH, IL15RA, ZBTB18, ASB9, PNKD, SCRG1, TMEM97, ALMS1, KCNA3, SDR16C5, ANKRD27, CDK12, ATP6V0B, CBY2,
SLC39A8, STAB2, DLX5, DBT, IMP4, OR51T1, RAB6B, NOD2, PPM1G, IWS1, A4GNT, TAS1R1, TYW2, ARHGAP21, MYBBP1A, NEFH, SYT13, TAF1D, CAVIN2, EIF3B, COMMD1, ITGAE, CTNNAL1, GOLGA7B, PLEKHA1,
MRPL47, LATS1, GK5, RFTN1, DHX37, TCF20, COL12A1, SUN2, E2F4, MRPL51, GMEB1, DRC2, RER1, TMEM65, SGO1, SPMIP8, DCN, DLGAP5, HOXC6, KLK8, C8orf74, SLC7A1, MRPL10, KAT8, TRIM68,
PTPN18, OR2C1, CFAP206, ESPL1, SIGLEC9, STBD1, CTIF, CDC34, SRGAP2, TIMM13, TRIP4, PCSK9, LMNB1, SLC16A14, LRPPRC, HOXD4, ATP4A, PYGO2, TNNT3, SSUH2, TWNK, WNT1, JAML, CDYL, NAALADL1,
NDUFA2, FKTN, APLF, RAB7B, TSFM, FOXR1, NDUFV1, DDIT4L, MBNL3, RAD52, TMUB1, ASIC5, SMIM12, TGFB3, SHLD1, MAPK3, NACA, NMUR1, CYP24A1, EFR3B, PMS1, ABHD11, SLC38A1, PTK7, MS4A13,
PDE6C, PHF12, MYO1C, KIF5A, CCL28, PRKCB, MDK, TRIM25, GPR84, MAEA, PSMD6, CPLX1, KRT222, CD209, MVB12B, DGKI, CA8, HCN1, HSPA14, MTERF3, SPIN4, MPP1, AMPD1, RPS6KL1, PSMC6,
CCDC85B, PANX3, ELP1, DBH, G2E3, ACCS, KCTD9, SELENBP1, SOWAHD, MEP1A, NPB, ZFP1, UHRF2, QTRT2, ZBP1, E2F1, NR2E3, ABCB4, LOC100132146, PHLDA1, CBFA2T3, SLC7A6OS, ZNF362, PPM1J, ABCA5,
CHPF, PLG, RAP1GAP, OARD1, TIMM23, C1QTNF5, KCNG1, MTPAP, HGS, KLK6, DFFA, NUAK2, CRP, IL1B, MPND, NAIF1, RBKS, ATXN10, BLOC1S4, KANSL2, DHCR7, P2RY2, WDFY4, CADM3, ZKSCAN1,
CIDEC, HORMAD1, ALG9, PLET1, GDNF, PRSS42P, NRAP, ASB11, NR4A2, WNT8B, GNG7, PUM3, AKR1D1, ABHD12, SLC20A1, PI15, CCDC34, RPL35A, DPF2, SPATA16, DNAAF9, BCL3, TMEM252, HAX1, GPR20,
EAF2, OR1D2, KIF2A, TAB1, DAND5, PSMC1, CPLX4, PSMA5, RCAN1, SLC39A6, TMUB2, CFAP107, RNPS1, PAPOLA, ATP6AP2, LOC101929327, UPK3BL1, ATMIN, RIN3, FDXR, NCKAP1, STAM, KPNA2, ERF, IL2RG,
ZNF623, BCL2L15, VILL, ATG7, ETV3, FBXO5, KRT13, PCDHB2, DDT, PRR32, ZBTB7A, BORCS8, FGFR4, LSM6, CAMK1D, USP5, PSPN, MAP2K2, MMRN2, HMX1, GGN, PCM1, CCS, BBIP1, SLC35B4,
RUNDC1, ANKAR, SPNS3, FOXD2, E2F7, DDX28, PRRX2, GRPEL2, SLC38A7, NMB, COX5A, DPYSL4, DLX3, UBE2C, RO60, JUP, DCAF8, TRIM72, EME1, AHSG, UGT2B28, COQ10B, BCL2L11, SMPX, ERICH3,
IRF6, HDAC3, SPDL1, EIF4ENIF1, PAX9, MSX2, MPZ, CFTR, ENSA, NME2, DES, CAPN3, ZNF771, IL18RAP, EIF3K, CABP7, SAMD3, HFE, SUSD3, GNAT3, GARIN5B, KCNC3, GXYLT2, PRPS1L1, DNAJC8,
OAZ2, UGT3A1, CCNB2, BRICD5, KLC1, CNIH1, PCSK4, ACVR2B, ASXL2, HOXC13, SLC16A4, GALNT4, LOC390937, PEX6, TMEM171, PILRB, MYPN, LUC7L, COTL1, HOXC11, HK1, HLA-A, HORMAD2, HIGD2A, CCDC28B,
TSTD1, ZBTB39, RNF182, NDUFA12, CALU, FABP2, GLB1L, RCC1L, APAF1, BCOR, PKN1, YRDC, NTF4, ZMYM2, PLBD1, CLTA, CPE, LSM1, MAP3K20, RAB2B, JADE3, TYMS, TGM1, MOB1A, XCR1,
FLII, PODNL1, ALDH1A2, ARHGEF10L, KANSL3, TLR7, BRCA2, RPS6KA6, NOD1, LMO1, PFKFB1, MFAP5, FDXACB1, RUFY2, CFAP91, C1QL4, METTL21A, C12orf43, KLF1, CD4, CPN1, HSPB2, OR4C3, FFAR4, CCSER2,
FAM171A2, KLHL40, NOTCH3, DNAJB12, GLS, PDK3, RNF146, TUT1, ERH, SEZ6L2, CFAP45, FABP6, ITPKC, ADAM32, ARL14EPL, SPATA20, GRAP2, JARID2, PELI2, KLF7, STRC, LRRC8E, WFDC2, LIMS1, COL2A1,
EIF5B, HES7, ZDHHC4, DELE1, TASP1, L2HGDH, SAMD10, PPM1K, GCGR, CR1L, IQCJ, PTS, RIGI, MTHFD2, GBA2, OSM, CSRNP1, PAK1, BTC, MBOAT1, JUNB, PADI2, MYO1F, GLRA4, SLC7A2,
SVIP, TUBD1, MEPE, AKAP11, DNAJA1, AZIN1, GALNT12, PRXL2B, VAPB, SIGMAR1, BCS1L, LRRC75B, SGCB, GFOD2, CDKN2D, SCYL3, LRRC66, TSEN54, IKZF3, POPDC3, SRP14, ZC3HC1, RYR2, RHOJ, HAT1,
TREX2, SARNP, FUT9, EFNA5, TOP1MT, TGIF2LX, LCP2, NUTF2, EDARADD, WDR7, GGT6, A1CF, ORC1, AKAP7, SLC37A4, MAP7, DNAH8, SHROOM2, GREB1, LSM2, CHPT1, PEX11B, ICAM4, BEAN1, DIPK1A,
SRXN1, RELB, RPRD2, SYTL3, TM9SF2, METTL6, TCP11L1, CCM2, IDH3G, OSBPL5, CAPN13, EDN3, ADORA3, NOC2L, UIMC1, KCNIP1, SLC9A1, VPS35L, ESRRG, NRTN, G6PD, GTF2A2, IRX2, SAXO4, LEFTY1,
F11, TADA2A, ACSL5, FBXL6, HSD3B2, PLPP4, SPATA9, PPP2R3C, MRPS6, TSC22D2, RBBP8, MS4A1, KCNV2, PSME3, ARHGEF10, SEPTIN6, HIKESHI, TAL2, KARS1, RYK, UBE4B, INTS8, GNB3, HIPK3, HCRTR1,
PSEN2, PRIMPOL, OR11H6, DNAI2, ARID3A, HK3, PPM1L, S100A16, SAMD15, CKLF, ITGB4, PPP1R21, CYP26B1, FXYD3, TBC1D2B, FETUB, FDX1, PLEKHS1, C12orf60, UNC119, GLOD4, PGK2, HPS6, ZDHHC13, NUP43,
ATG9A, LRRC30, SERPINA3, FANCA, EPB41L1, DPM3, MKNK2, MYBPC2, TSPAN17, SLC16A9, FAM89B, PDLIM2, TKFC, HYCC2, KATNIP, SLC17A2, PIGB, GJA3, ACBD3, ADD2, PLSCR3, USP16, IFT172, ZFAND5, SOX6,
IL18BP, IL1RAPL2, MSANTD4, JAKMIP2, ZNF839, CNIH3, DNAJB7, ATP5F1C, CDCA4, SCEL, STK10, SLC25A36, SMIM1, TPI1, NDUFC1, HINT3, MCEMP1, TUFT1, PFN2, GLO1, FAM131B, PTPRS, CENPF, TRIM47, SLC2A5,
KCTD2, RNF157, EMID1, ITLN1, PEX14, SUPT16H, CDKL4, RNF130, CDKN2B, CCDC83, SIN3B, TNKS2, HDDC3, MIA3, PARP9, TAS2R10, HAPSTR1, RSRC1, ANAPC2, USP31, GDPGP1, TFRC, COPS6, GNE, SOWAHB,
AUNIP, PKP1, PLCD1, PSKH1, SLC27A4, HOMER3, MECR, NUDT9, CEP170B, TRPM2, PIGO, PDE4B, RNF216, ITFG2, PRPF8, PPP1R14B, TAS2R7, MATCAP2, CLDN7, KHDC4, LYPLA1, LHX2, RAB3IL1, PLK3, OR10V1,
TLCD4, CEACAM20, GNAT1, JAG2, TCEAL7, B3GNT4, PRSS37, DNLZ, DMWD, WRN, PILRA, GSTM4, TJP3, GPR179, MKRN1, ASCC2, CDCA8, STRA13, MBTD1, COPS7B, GET3, ETAA1, LRP2, KMT2A, ANKRD10,
TRAM2, CREG2, FGF19, ZCWPW2, RPS4Y1, MROH6, TRARG1, KAZALD1, CYGB, ACACB, SFPQ, TMEM14C, TRMT6, DCAF15, NFIL3, HS3ST1, MAB21L2
